Conjunctivitis
Homo sapiens, Harmonizome dataset DISEASES Text-mining Gene-Disease Association Evidence Scores 2025

Conjunctivitis is a conjunctival disease described as a inflammation of the conjunctiva, the outermost layer of the eye and the inner surface of the eyelids, which is most commonly due to an allergic reaction or an infection (usually viral, but sometimes bacterial. Fungal infections are rare and occur mainly in people who use corticosteroid eye drops for a long time or have eye injuries involving vegetable matter. Newborns are particularly susceptible to eye infections, which they acquire from organisms in the mother's birth canal (neonatal conjunctivitis. (Human Disease Ontology, DOID_6195)

Set type: disease
Association: gene-disease associations from automated text-mining of biomedical literature
Measurement: association by text-mining

Genes (700):
IL13, IL4, CRP, ACE2, IL6, IL5, IL1B, CD4, TNF, IFNG, IL10, CD8A, ALB, HRH1, IL1A, IL17A, TSLP, TMPRSS2, CXCL8, IL4R, IL2, GPT, PDCL, LTF, NLRP3,
IL33, CCL11, RNASE3, PLG, IFNA1, IL31, CXCL10, FLG, IFNAR1, CCL17, ACE, CCL2, FLG2, IL18, NPPB, TGFB1, CSF2, CCL5, ITPKC, IFNB1, IL9, ERVW-1, TLR4, TLR3, CCL3,
F3, IFNA2, ICAM1, MUC5AC, FURIN, TLR2, PRTN3, GHITM, IL22, MMP9, TNFRSF1A, FOXP3, JAK1, HRH4, IRF3, F2, IL1RN, IL7, CASP1, TAC1, MEFV, PLD3, CSF3, TNFSF4, CCL26,
MVK, PFN4, PFN3, ERV3-1, ERVFRD-1, CD46, IL3, PXDN, PXDNL, NFKB1, TLR7, MYBPH, STAT1, IL13RA1, IFIH1, CMA1, STAT2, NECTIN4, CD40, CD209, MYD88, PTGDR2, MPO, POSTN, PDC,
GAPDH, GPT2, TLR9, ITGAX, NLRP12, IL1R1, NGF, SH2D3A, CCL4, PTPRC, PIK3C2A, FCGR3B, FCGR3A, LCN1, IRF7, CD19, PFN1, CKM, CXCL9, CKB, OCA2, HLA-B, SIGLEC8, CKMT2, CKMT1B,
ALK, CTLA4, CD86, SLAMF1, INS, CD80, CRLF2, PSEN2, STAT6, NLRC4, PRF1, IFNA17, FN1, VCAM1, MUC4, STAT3, COPS7A, DST, ITGAM, EGF, ACTB, ZFP36, CD40LG, DSG1, CASP3,
LACRT, CXCL1, TYK2, PPP1CA, JUN, CCL24, IFNA4, COL17A1, C3, IFNA6, CAMP, KRT3, IFNA10, JAK2, IFNA13, IL15, IFNA21, NOD2, REN, IFNA8, IFNA5, IFNA16, IFNA7, IFNA14, BSG,
TNFRSF4, JAK3, CCR3, AXL, AKT1, HLA-A, NECTIN1, CD28, KNG1, CD274, CD68, AGT, IL31RA, CYSLTR1, IL5RA, RNASE2, PSTPIP1, MX1, IL33R, IL17F, DSG3, TLR8, FCGR2A, CCR7, PTGER3,
FASLG, BTK, ATP12A, ATP4A, CCL22, CTSL, MYOM2, SH2D3C, MAVS, CXCL11, LTA, SPINK5, DPP4, DHX58, CCL20, EGFR, PTGS2, TRPV1, GNLY, PIK3CD, MTOR, IL36RN, IL1RAP, GZMB, ANXA1,
PDE4A, PIK3CB, CCR5, ISG15, PIK3CA, SYK, PIK3CG, ENPP3, CXCR3, PRR4, GATA3, TLR1, CD27, KRT12, TP53, MUC16, HLA-DRB1, TRPA1, HRH2, TYRO3, IL36R, GYPC, SAA1, ELANE, CLEC4M,
DBT, MUC1, DEFB4A, TACR1, EPX, NLRP1, MINDY3, CYP3A4, VIP, IL2RA, PRG2, CTSS, MRGPRX2, NCAM1, CCL13, SAA2, DOCK8, HSPD1, BCL2, TGFB2, TLR5, TJP1, TYR, TBX21, HP,
PIGR, OAS1, FPR2, LPIN2, TNFSF13B, PDCD1, TNFRSF14, IFITM3, CD69, CTRL, POMC, CCL18, SELE, HRH3, ERBB2, IVL, BLK, OGA, FGF2, CTRB1, MMP2, IL7R, IL13RA2, CTRB2, RSAD2,
TBK1, MOG, IL25, MMP3, LTB4R, CARD14, CD276, G6PD, IL16, KIT, PRSS57, CD63, SELL, CD34, H6PD, AMY2B, TMEM45A, FCER2, CD44, TNFRSF10A, NFKBIA, SOCS5, RAG1, TYRP1, MMP1,
TRIM21, LYZL1, CD1C, IFNL1, MAPK3, CCL7, SOCS3, KITLG, S100A12, HMOX1, CCR6, SERPING1, GP2, SCP2, ICAM3, ICOS, AMY2A, PTGS1, DEFB103A, OCLN, FGF7, IFIT1, AMY1B, LTB4R2, AIM2,
CD1D, PLAT, FCGR1A, PPIG, IDO1, NELFCD, CPA3, EIF2AK2, SERPINA1, LAMP1, TRPM8, TNNI3, SRC, CD163, MBL2, CD38, ADA2, FCGR2B, CST1, TIMP1, SERPINE1, CCR2, TRAF6, CXCL2, ITGAE,
CCRL2, PPL, LGALS3, ASZ1, AHR, PLCG2, NOD1, KERA, FCGRT, IL17RA, MYOC, ACKR1, OAS2, ANPEP, DSG2, DHRS2, FGF10, SCGB1A1, CYSLTR2, CCL27, RBP3, TNFAIP3, MUC7, HLA-DQB1, SLPI,
HLA-C, IL2RG, HMGB1, TMPRSS4, CXADR, HGF, CXCR4, IL23R, C4A, VTN, SAA2-SAA4, LALBA, ELN, NRP1, CTSB, CWC15, SOCS1, TGM2, B2M, IRF1, IRAK1, IRF9, VWF, AOC1, CD1B,
NR3C1, CD1A, IFNAR2, CR2, OTUD5, THBS1, FGF4, PPARG, GPR32, APP, FGF3, FGF5, TLR6, FGF8, LY96, IL24, CHIA, IFNGR1, CASP8, ACKR2, MINK1, CD55, CD1E, FGF9, PDCD1LG2,
FGF20, LYN, CPA4, FGF22, ADA, FGF16, FGF6, HAVCR2, LYZ, FGF17, IFNL2, EDAR, FGF18, HSPA4, IRF5, PLAU, CGAS, CLDN1, FCER1A, SAA4, AAK1, MIF, NFE2L2, LOX, IL19,
FPR1, PAX6, CXCL12, PRB2, ITIH4, RAG2, ITGB2, CLDN7, CTSG, PTGER4, ANXA5, TRAF3, EVPL, AIF1, LRBA, SELP, BRAF, ENG, DHFR2, LCN2, TKFC, TNFRSF25, MMP8, CCL8, MB,
S100A1, MUC5B, IFIT2, GSDMD, GPX3, PLA2G2A, AOC3, PECAM1, ITGA4, KLK5, IL6R, CD2, CCR1, IKBKE, DEFB4B, CD5, STAT5B, PYCARD, CDH1, IDO2, GPX2, NUCB1, AGTR2, ITGAL, FAS,
BST2, IL17C, TNFRSF9, SIGLEC1, AZGP1, FOS, IFITM1, HSP90AA1, IGF1, GPX6, GPX5, GPX8, KDR, RHOA, TK2, PVR, IFI16, CCR9, CLEC7A, CXCR5, GPX7, STING1, CD207, GOLPH3, S100A7,
HSP90AB1, NTSR1, HDC, HAMP, APOE, TCF3, RELA, MADCAM1, CSF1, SPP1, KRT4, EDARADD, OSM, STAT5A, SFTPA2, CD22, IFNGR2, IKBKG, LTC4S, OAS3, CST4, FAM167A, CYBB, DHFR, TGM1,
IL12RB1, LEP, PI3, REL, IL3RA, CD52, GPR135, AP1S3, PIK3C3, IL23A, ORMDL3, IL10RA, EDA, TSHR, ADCY10, CXCL13, PTGFR, NOS2, IL38, PLA2G10, SERPINF1, NACA2, CCL19, DNAAF2, CP,
CTTNBP2, CXCR2, BTD, IL37, ADAM33, PTGER1, CFH, CALM3, CASP9, GTPBP1, CXCL5, PSMB8, DR1, CCL1, SERPINF2, AGTR1, CYP2D6, ADAM17, ADRB2, SSB, TOR1A, KLK11, BAX, H2BC21, MYC,
EDN1, SPDEF, XRN1, CLC, IRAK4, TBL1X, TNFRSF18, LOC102723996, TNFSF11, EPO, NFKBIZ, BDNF, BCR, TG, SFTPA1, THBD, CYCS, VIPR1, CHUK, CX3CL1, PLGRKT, CEACAM3, CYP2C9, TACSTD2, ERAP1,
TMEM11, PTAFR, IL11, B3GAT1, ADAR, MYH14, CD300A, PRL, CEACAM1, ALOX5, ELP5, CD79A, BCL2L1, MUC15, DMBT1, TLR10, GLS2, LAG3, ESR1, TNFSF10, IKBKB, HTRA1, CADM1, COL18A1, GUK1,
TRPV2, C1S, MFSD6, CCL21, A2ML1, BCL10, LTA4H, RHO, KLK7, IFIT3, OVOL1, GJB6, OR8S1, DNTT, RNASEH2C, DEFB1, OSMR, MERTK, C4BPA, CDC42, CALML3, PGM3, ARRB1, LOC102723407, IRF4
